# protein tyrosine phosphatase activity

Organism: Gallus gallus
Source: Gene Ontology annotations
Aspect: molecular function
Evidence codes: IBA biological aspect of ancestor; IEA electronic annotation; ISS sequence or structural similarity; TAS traceable author statement

Catalysis of the reaction: protein tyrosine phosphate + H2O = protein tyrosine + phosphate.

Genes annotated directly (5):
- EYA3 (EYA transcriptional coactivator and phosphatase 3): enables, IEA; IBA; ISS
- EYA4 (EYA transcriptional coactivator and phosphatase 4): enables, IEA; IBA; ISS
- PALD1 (phosphatase domain containing, paladin 1): enables, IBA
- PTPRS (protein tyrosine phosphatase, receptor type S): enables, TAS; IEA; IBA; ISS
- TNS2 (tensin 2): enables, IBA

Genes annotated directly: enables, IEA (57):
PPP2CA, CDKN3, PTPRB, DUSP28, PTPRJ, PTPN2, FRMPD2, PTPRN, PTPDC1, PTPRQ, MTMR2, MTMR3, PTPN6, SSU72, CDC14B, UBASH3B, MTMR4, MTMR1, PTPRU, DUSP26, MTMR14, A0A8V1A0T2, DUSP10, DUSP11RC1I, LOC423731,
PTPRM, DUSP5, SSH3, DUSP14, MTMR7, TPTE, DUSP1, MTM1, DUSP23, SSH2, MTMR6, DUSP3, MTMR8, SSH1, LOC100857573, LOC419429, PTPRVP, PTPRF, PTPMT1, DUSP13, PTP4A1, CDC14A, DUSP8, RNGTT, PTPN23,
PTP4A2, DUSP16, EPM2A, STAMBP, DUSP6, DUSP7, DUSP12

Genes annotated directly: enables, IEA; IBA (30):
- ACP1 (acid phosphatase 1, soluble)
- CDC25A (cell division cycle 25A)
- DUSP15 (dual specificity phosphatase 15)
- DUSP21 (dual specificity phosphatase 21)
- DUSP22 (dual specificity phosphatase 22)
- DUSP22AL (dual specificity protein phosphatase 22-A-like)
- EYA2 (EYA transcriptional coactivator and phosphatase 2)
- LOC100858919 (receptor-type tyrosine-protein phosphatase S-like)
- PTEN (phosphatase and tensin homolog)
- PTP4A3 (protein tyrosine phosphatase 4A3)
- PTPN12 (protein tyrosine phosphatase, non-receptor type 12)
- PTPN13 (protein tyrosine phosphatase, non-receptor type 13)
- PTPN14 (protein tyrosine phosphatase non-receptor type 14)
- PTPN21 (protein tyrosine phosphatase non-receptor type 21)
- PTPN22 (protein tyrosine phosphatase non-receptor type 22)
- PTPN3 (protein tyrosine phosphatase, non-receptor type 3)
- PTPN4 (protein tyrosine phosphatase, non-receptor type 4)
- PTPN5 (protein tyrosine phosphatase, non-receptor type 5)
- PTPN7 (protein tyrosine phosphatase, non-receptor type 7)
- PTPN9 (protein tyrosine phosphatase, non-receptor type 9)
- PTPRA (protein tyrosine phosphatase, receptor type A)
- PTPRC (protein tyrosine phosphatase, receptor type C)
- PTPRD (protein tyrosine phosphatase, receptor type D)
- PTPRE (protein tyrosine phosphatase, receptor type E)
- PTPRG (protein tyrosine phosphatase, receptor type G)
- PTPRK (protein tyrosine phosphatase, receptor type K)
- PTPRO (protein tyrosine phosphatase, receptor type O)
- PTPRR (protein tyrosine phosphatase, receptor type R)
- PTPRT (protein tyrosine phosphatase, receptor type T)
- PTPRZ1 (protein tyrosine phosphatase, receptor type Z1)

Genes annotated directly: enables, IEA; ISS (6):
DUSP29, DUSP4, EYA1, PGP, PTPN1, PTPN11

Identifier: GO:0004725
Parent terms: is a phosphoprotein phosphatase activity
Child terms with annotated genes: non-membrane spanning protein tyrosine phosphatase activity (10); transmembrane receptor protein tyrosine phosphatase activity (3); MAP kinase tyrosine phosphatase activity (3)
